RNA5S15 (Homo sapiens): relations recorded in curated interaction databases

RNA5S15 interacts with TRIM25 (BioGRID) [PMID 29117863].